Organism: Homo sapiens
Source: Human Phenotype Ontology gene annotations

Genes with this phenotype in their diseases (2):
- ADA2 (adenosine deaminase 2): deficiency of adenosine deaminase 2 (OMIM:615688, 3/15)
- IFT140 (intraflagellar transport 140): polycystic kidney disease 9 (OMIM:621164, 1/3)

Phenotype: Renal artery aneurysm
Increase in diameter of a segment of the renal artery that can be defined as a focal, isolated dilatation of all three layers of the arterial wall over 1.5 times the diameter of the disease-free proximal adjacent arterial segment.
Identifier: HP:0033261
Parent terms: is a Abnormal renal artery morphology
